Organism: Homo sapiens
Source: miEAA, miRWalk Pathways mature

microRNAs (5):
- hsa-miR-103a-3p
- hsa-miR-186-3p
- hsa-miR-193b-3p
- hsa-miR-26b-5p
- hsa-miR-335-5p

microRNA set: P02774 Salvage pyrimidine deoxyribonucleotides
